GO term: purine nucleotide interconversion
Species: Escherichia coli K-12
Database: Gene Ontology annotations
Description: The chemical reactions and pathways by which a purine nucleotide is synthesized from another purine nucleotide.
Identifier: GO:0015950
Parent terms: is a purine nucleotide metabolic process; is a nucleobase-containing small molecule interconversion
Child terms with annotated genes: purine ribonucleotide interconversion (2)
Aspect: biological process
Evidence codes: IGI genetic interaction

Genes annotated directly (1):
- add (adenosine deaminase): acts upstream of or within, IGI with guaA PMID:1998686

Further genes annotated to more specific terms (2):
adk, guaC
